microRNA set: TUBA1B
Species: Homo sapiens
Database: miEAA, NPInter precursor

microRNAs (3):
hsa-mir-421 hsa-mir-320a hsa-mir-107
